# Charcot-Marie-Tooth disease type 4D

Organism: Mus musculus
Source: Rat Genome Database disease ontology annotations
Evidence codes: IAGP association of genotype and phenotype; ISO sequence orthology

A Charcot-Marie-Tooth disease type 4 that has material basis in homozygous mutation in the N-myc downstream-regulated gene-1 (NDRG1) on chromosome 8q24.

Genes annotated directly (1):
- Ndrg1 (N-myc downstream regulated gene 1): IAGP from MouseDO; ISO from CTD; ISO from OMIM; 1 more

Identifier: DOID:0110186
Synonyms: Charcot-Marie-Tooth disease, demyelinating, autosomal recessive, type 4D; Charcot-Marie-Tooth disease, demyelinating, type 4D; Charcot-Marie-Tooth neuropathy, type 4D; CMT4D; hereditary motor and sensory neuropathy, LOM type; HMSN4D
Parent terms: is a Charcot-Marie-Tooth disease type 4; is a autosomal recessive disease; is a Refsum disease
